Phenotype: Wide-cupped costochondral junctions
Species: Homo sapiens
Database: Human Phenotype Ontology gene annotations
Identifier: HP:0000910
Parent terms: is a Abnormality of the costochondral junction

Genes with this phenotype in their diseases (1):
- FGFR3 (fibroblast growth factor receptor 3): thanatophoric dysplasia type 2 (OMIM:187601); thanatophoric dysplasia type 1 (OMIM:187600)
